Organism: Xenopus tropicalis
Source: Gene Ontology annotations
Aspect: biological process
Evidence codes: ISS sequence or structural similarity

Genes annotated directly (1):
- sirt5 (sirtuin 5): acts upstream of or within, ISS

Further genes annotated to more specific terms (2):
pptc7, fancd2os

GO term: regulation of ketone biosynthetic process
Any process that modulates the frequency, rate or extent of the chemical reactions and pathways resulting in the formation of a ketone, carried out by individual cells.
Identifier: GO:0010566
Parent terms: is a regulation of biosynthetic process; is a regulation of ketone metabolic process; is a regulation of small molecule metabolic process
Regulates: regulates ketone biosynthetic process
Child terms with annotated genes: regulation of ubiquinone biosynthetic process (1); regulation of testosterone biosynthetic process (1)
